Organism: Drosophila melanogaster
Source: Alliance of Genome Resources curated wild-type expression

Genes expressed here (3):
- hang (hangover): (adult stage, in situ reporter) PMID:12324946; (oogenesis, in situ reporter) PMID:12324946
- CG1631 (uncharacterized protein): (oogenesis, in situ reporter) PMID:12324946; (adult stage, in situ reporter) PMID:12324946
- D2hgdh (D-2-hydroxyglutaric acid dehydrogenase): (adult stage, in situ reporter) PMID:12324946; (oogenesis, in situ reporter) PMID:12324946

Structure: posterior aeropyle
An acellular anatomical structure at the posterior pole of the eggshell that is postulated to act in respiration. It consists of the imprints of 6-15 small central cells surrounded by the imprints of 10-15 peripheral cells, which can be distinguished from the larger imprints of the main body follicle cells.
Identifier: FBbt:00000047
Parent terms: is a chorionic specialization
